# Expressive language delay

Organism: Homo sapiens
Source: DisGeNET, all sources
Class: Disease or Syndrome

Score 0.1 to 0.3 (28):
- DYNC1H1 (dynein cytoplasmic 1 heavy chain 1)
- DYRK1A (dual specificity tyrosine phosphorylation regulated kinase 1A)
- BPTF (bromodomain PHD finger transcription factor)
- GNAO1 (G protein subunit alpha o1)
- GNB1 (G protein subunit beta 1)
- GRIN1 (glutamate ionotropic receptor NMDA type subunit 1)
- SDHA (succinate dehydrogenase complex flavoprotein subunit A)
- SDHB (succinate dehydrogenase complex iron sulfur subunit B)
- SDHD (succinate dehydrogenase complex subunit D)
- UBE3A (ubiquitin protein ligase E3A)
- USP7 (ubiquitin specific peptidase 7)
- TMEM94 (transmembrane protein 94)
- MED12 (mediator complex subunit 12)
- GNE (glucosamine (UDP-N-acetyl)-2-epimerase/N-acetylmannosamine kinase)
- TUBB3 (tubulin beta 3 class III)
- RAI1 (retinoic acid induced 1)
- SRCAP (Snf2 related CREBBP activator protein)
- PUF60 (poly(U) binding splicing factor 60)
- AUTS2 (activator of transcription and developmental regulator AUTS2)
- NSD1 (nuclear receptor binding SET domain protein 1)
- UBA5 (ubiquitin like modifier activating enzyme 5)
- ASXL3 (ASXL transcriptional regulator 3)
- FOXP2 (forkhead box P2)
- FLCN (folliculin)
- EBF3 (EBF transcription factor 3)
- SDHAF1 (succinate dehydrogenase complex assembly factor 1)
- NPHP3-ACAD11 (NPHP3-ACAD11 readthrough (NMD candidate))
- SNHG14 (small nucleolar RNA host gene 14)

Score below 0.1, mostly text-mined (2):
- AHDC1 (AT-hook DNA binding motif containing 1)
- SETBP1 (SET binding protein 1)

UMLS: C0454641
